Organism: Homo sapiens
Source: miEAA, GO Annotations indirect mature

microRNAs (5):
hsa-miR-26a-5p hsa-miR-629-5p hsa-miR-7-5p hsa-miR-346 hsa-miR-34a-5p

microRNA set: skeletal myofibril assembly (GO:0014866)
